Phenotype: Increased circulating interleukin 6 concentration
Species: Homo sapiens
Database: Human Phenotype Ontology gene annotations
Description: The concentration of interleukin-6 in the blood circulation is above the upper limit of normal.
Identifier: HP:0030783
Synonyms: Increased serum IL-6; Increased serum interleukin-6
Parent terms: is a Abnormal circulating interleukin 6 concentration

Genes with this phenotype in their diseases (20):
- PSMB9 (proteasome 20S subunit beta 9): proteasome-associated autoinflammatory syndrome 6 (OMIM:620796, 2/2)
- IL6R (interleukin 6 receptor): hyper-IgE recurrent infection syndrome 5, autosomal recessive (OMIM:618944, 1/1)
- HLA-B (major histocompatibility complex, class I, B): Giant cell arteritis (ORPHA:397, frequent)
- HMOX1 (heme oxygenase 1): heme oxygenase 1 deficiency (OMIM:614034, 1/1)
- LYN (LYN proto-oncogene, Src family tyrosine kinase): autoinflammatory disease, systemic, with vasculitis (OMIM:620376, 1/1)
- OTULIN (OTU deubiquitinase with linear linkage specificity): autoinflammation, panniculitis, and dermatosis syndrome, autosomal dominant (OMIM:621030, 1/1)
- STX11 (syntaxin 11): Familial hemophagocytic lymphohistiocytosis (ORPHA:540, frequent)
- PLCG1 (phospholipase C gamma 1): immune dysregulation, autoimmunity, and autoinflammation (OMIM:620514, 1/1)
- ELF4 (E74 like ETS transcription factor 4): autoinflammatory syndrome, familial, X-linked, Behcet-like 2 (OMIM:301074, 1/1)
- CBLB (Cbl proto-oncogene B): autoimmune disease, multisystem, infantile-onset, 3 (OMIM:620430, 3/3)
- HLA-DRB1 (major histocompatibility complex, class II, DR beta 1): Giant cell arteritis (ORPHA:397, frequent)
- UNC13D (unc-13 homolog D): Familial hemophagocytic lymphohistiocytosis (ORPHA:540, frequent)
- P4HA2 (prolyl 4-hydroxylase subunit alpha 2): Giant cell arteritis (ORPHA:397, frequent)
- MEFV (MEFV innate immunity regulator, pyrin): Sweet syndrome (ORPHA:3243, frequent); Sweet syndrome (OMIM:608068)
- PSMB8 (proteasome 20S subunit beta 8): proteasome-associated autoinflammatory syndrome 1 (OMIM:256040, 2/2)
- SASH3 (SAM and SH3 domain containing 3): immunodeficiency 102 (OMIM:301082, 3/3)
- PTPN22 (protein tyrosine phosphatase non-receptor type 22): Giant cell arteritis (ORPHA:397, frequent)
- STXBP2 (syntaxin binding protein 2): Familial hemophagocytic lymphohistiocytosis (ORPHA:540, frequent)
- PTPN6 (protein tyrosine phosphatase non-receptor type 6): Sweet syndrome (ORPHA:3243, frequent)
- PRF1 (perforin 1): Familial hemophagocytic lymphohistiocytosis (ORPHA:540, frequent)
